Compound: metharbital
Species: Homo sapiens
Database: DSigDB
Evidence: approved drug, PubChem bioassay activity

Targets (16):
- GABRQ (gamma-aminobutyric acid type A receptor subunit theta)
- GABRP (gamma-aminobutyric acid type A receptor subunit pi)
- GABRG2 (gamma-aminobutyric acid type A receptor subunit gamma2)
- GABRB2 (gamma-aminobutyric acid type A receptor subunit beta2)
- GABRG1 (gamma-aminobutyric acid type A receptor subunit gamma1)
- GABRA6 (gamma-aminobutyric acid type A receptor subunit alpha6)
- GABRB3 (gamma-aminobutyric acid type A receptor subunit beta3)
- GABRA2 (gamma-aminobutyric acid type A receptor subunit alpha2)
- GABRG3 (gamma-aminobutyric acid type A receptor subunit gamma3)
- GABRA5 (gamma-aminobutyric acid type A receptor subunit alpha5)
- GABRD (gamma-aminobutyric acid type A receptor subunit delta)
- GABRA1 (gamma-aminobutyric acid type A receptor subunit alpha1)
- GABRB1 (gamma-aminobutyric acid type A receptor subunit beta1)
- GABRA4 (gamma-aminobutyric acid type A receptor subunit alpha4)
- GABRE (gamma-aminobutyric acid type A receptor subunit epsilon)
- GABRA3 (gamma-aminobutyric acid type A receptor subunit alpha3)
